# Cytokine Release Syndrome

Organism: Homo sapiens
Source: Harmonizome dataset DisGeNET Gene-Disease Associations
Set type: disease
Association: gene-disease associations curated from genetic association studies
Measurement: genetic association by data aggregation from genome-wide association and other genetic association studies

Genes (26):
- ERBB2 (erb-b2 receptor tyrosine kinase 2)
- PRKAR1A (protein kinase cAMP-dependent type I regulatory subunit alpha)
- TNFRSF9 (TNF receptor superfamily member 9)
- CCL2 (C-C motif chemokine ligand 2)
- CST8 (cystatin 8)
- CXADR (CXADR cell adhesion molecule)
- IL6 (interleukin 6)
- SPG7 (SPG7 matrix AAA peptidase subunit, paraplegin)
- IL17A (interleukin 17A)
- IFNG (interferon gamma)
- IL2 (interleukin 2)
- CASR (calcium sensing receptor)
- MT1E (metallothionein 1E)
- IL1A (interleukin 1 alpha)
- CRP (C-reactive protein)
- NR1I3 (nuclear receptor subfamily 1 group I member 3)
- CARTPT (CART prepropeptide)
- CD28 (CD28 molecule)
- IL1B (interleukin 1 beta)
- KLRC4-KLRK1 (KLRC4-KLRK1 readthrough)
- TRIM13 (tripartite motif containing 13)
- ARR3 (arrestin 3)
- KLRK1 (killer cell lectin like receptor K1)
- TWIST1 (twist family bHLH transcription factor 1)
- CD226 (CD226 molecule)
- CD19 (CD19 molecule)

Link: https://www.disgenet.org/browser/0/1/0/C0948245
